# IL6R -> CEBP/ELK/SRF Signaling

Organism: Homo sapiens
Source: Enrichr library Elsevier Pathway Collection
Set type: genes taking part in a curated pathway
Resource: http://www.transgene.ru/disease-pathways/

Genes (17):
CEBPB, PTPN11, JAK2, IL6ST, SRF, MAP2K2, GRB2, ELK4, RAF1, MAPK3, IL6R, IL6, ELK1, SOS1, MAPKAPK2, MAP2K1, MAPK1
